# bifurcated tail

Organism: Mus musculus
Source: Mouse Genome Informatics, Mammalian Phenotype annotations of single-gene genotypes

the appearance of an abnormal division in the flexible elongated appendage located at the caudal end of the torso in many species

Genes whose perturbation gives this phenotype (2):
- Axin1 (axin 1): Axin1<Fu>/Axin1<+> PMID:17246824; Axin1<Fu>/Axin1<Fu> PMID:17246824; Axin1<Fu-ki>/Axin1<+>
- Gdf11 (growth differentiation factor 11): Gdf11<tm1Sjl>/Gdf11<tm1Sjl> PMID:30661984

Identifier: MP:0013175
Synonyms: split tail
Parent terms: is a abnormal tail morphology
